TG(14:0/22:1(13Z)/18:3(9Z,12Z,15Z))
Homo sapiens, Harmonizome dataset HMDB Metabolites of Enzymes

Link: http://www.hmdb.ca/metabolites/HMDB42474
Set type: metabolite
Association: protein-metabolite associations by manual literature curation
Measurement: association by literature curation

Genes (34):
- PNLIPRP1 (pancreatic lipase related protein 1)
- DGAT1 (diacylglycerol O-acyltransferase 1)
- APOB (apolipoprotein B)
- APOA1 (apolipoprotein A1)
- CETP (cholesteryl ester transfer protein)
- LIPE (lipase E, hormone sensitive type)
- APOE (apolipoprotein E)
- APOC3 (apolipoprotein C3)
- LIPA (lipase A, lysosomal acid type)
- CES1 (carboxylesterase 1)
- PNLIP (pancreatic lipase)
- PLB1 (phospholipase B1)
- CPT1A (carnitine palmitoyltransferase 1A)
- MOGAT2 (monoacylglycerol O-acyltransferase 2)
- LPL (lipoprotein lipase)
- SLC27A1 (solute carrier family 27 member 1)
- CEL (carboxyl ester lipase)
- LIPF (lipase F, gastric type)
- CPT1B (carnitine palmitoyltransferase 1B)
- CPT2 (carnitine palmitoyltransferase 2)
- PNLIPRP2 (pancreatic lipase related protein 2 (gene/pseudogene))
- PNPLA3 (patatin like domain 3, 1-acylglycerol-3-phosphate O-acyltransferase)
- MGLL (monoglyceride lipase)
- P4HB (prolyl 4-hydroxylase subunit beta)
- MOGAT1 (monoacylglycerol O-acyltransferase 1)
- PNPLA4 (patatin like domain 4, phospholipase and triacylglycerol lipase)
- MTTP (microsomal triglyceride transfer protein)
- APOA5 (apolipoprotein A5)
- DGAT2 (diacylglycerol O-acyltransferase 2)
- LIPG (lipase G, endothelial type)
- CD36 (CD36 molecule (CD36 blood group))
- MOGAT3 (monoacylglycerol O-acyltransferase 3)
- APOA4 (apolipoprotein A4)
- LIPC (lipase C, hepatic type)
